MDAMB415
Homo sapiens, Harmonizome dataset CCLE Cell Line Gene Mutation Profiles

disease: adenocarcinoma (mammary gland primary) (Cell Line Ontology, CLO_0007637)

Set type: cell line
Association: gene-cell line associations by mutation of gene in cell line
Measurement: gene mutation by hybrid capture sequencing

Genes (74):
ITPR2, IRAK4, TP63, MAP3K3, AAK1, GUCY2C, DGKG, ADAM29, GRIA3, UBE3B, CHD9, VEGFC, SSX1, MECOM, URB2, HERC2, DST, PNCK, ERBB4, RASGRF2, ADGRG4, SLC22A15, CBL, NR1H2, ZNF423,
CD44, PLK2, LRP2, NCOA3, TTN, RICTOR, CHRNA5, LRP1B, KALRN, BRAF, CHD1, NEK3, ALK, PKN2, FANCC, TEX14, ITGA10, UNC79, ILK, TP53, CDH11, CLTCL1, NCAM1, MAML3, NAV3,
SMG1, CSF1R, CASP2, PAX3, HECW1, ROCK1, MLLT10, NPAP1, BCR, PTEN, IKZF3, KAT6B, NFIA, MAP3K1, CSMD3, FGFR4, PPM1E, CDC42BPB, PIK3C2G, PRKDC, KMT2C, MAP2K4, ERCC3, AKAP12
